PYRONARIDINE
Homo sapiens, Probes & Drugs

Targets (21):
- TOP2A (DNA topoisomerase II alpha): biochemical pActivity 5.26
- AVPR2 (arginine vasopressin receptor 2): biochemical pActivity 4.75
- PDE4D (phosphodiesterase 4D): biochemical pActivity 4.62
- NR1I2 (nuclear receptor subfamily 1 group I member 2): biochemical pActivity 4.77
- PTGS2 (prostaglandin-endoperoxide synthase 2): biochemical pActivity 5.21
- KCNH2 (potassium voltage-gated channel subfamily H member 2): biochemical pActivity 6.55
- CHRM2 (cholinergic receptor muscarinic 2): cellular pActivity 4.82
- CHRNA4 (cholinergic receptor nicotinic alpha 4 subunit): biochemical pActivity 4.58
- CHRM3 (cholinergic receptor muscarinic 3): biochemical pActivity 4.6
- DRD3 (dopamine receptor D3): biochemical pActivity 4.68
- SLC6A2 (solute carrier family 6 member 2): biochemical pActivity 5.09
- SLC6A3 (solute carrier family 6 member 3): biochemical pActivity 4.96
- PGR (progesterone receptor): biochemical pActivity 4.85
- HRH1 (histamine receptor H1): biochemical pActivity 4.68
- PDE3A (phosphodiesterase 3A): biochemical pActivity 5.24
- SLC6A4 (solute carrier family 6 member 4): biochemical pActivity 4.89
- SLC29A1 (solute carrier family 29 member 1 (Augustine blood group)): biochemical pActivity 4.68
- OPRK1 (opioid receptor kappa 1): biochemical pActivity 4.82
- ADORA3 (adenosine A3 receptor): biochemical pActivity 4.82
- GHSR (growth hormone secretagogue receptor): biochemical pActivity 4.58
- ADRA2C (adrenoceptor alpha 2C): biochemical pActivity 4.68
